# GRB2 events in ERBB2 signaling

Organism: Homo sapiens
Source: miEAA, miRPathDB Reactome mature

microRNAs (20):
hsa-let-7a-5p, hsa-miR-124-3p, hsa-miR-133a-3p, hsa-miR-134-5p, hsa-miR-145-5p, hsa-miR-146a-5p, hsa-miR-146b-5p, hsa-miR-181a-5p, hsa-miR-193a-3p, hsa-miR-200a-3p, hsa-miR-200b-3p, hsa-miR-200c-3p, hsa-miR-22-3p, hsa-miR-27a-3p, hsa-miR-2861, hsa-miR-3143, hsa-miR-433-3p, hsa-miR-4632-3p, hsa-miR-543, hsa-miR-96-3p
